Organism: Aspergillus nidulans FGSC A4
Source: Gene Ontology annotations
Aspect: molecular function
Evidence codes: IBA biological aspect of ancestor; IEA electronic annotation

Genes annotated directly: enables, IBA; IEA (11):
mdr2 ANIA_04091 ANIA_06237 pxa1 ANIA_09342 ANIA_03608 atrC atm1 ANIA_00404 atrD hmt1

Genes annotated directly: enables, IEA (15):
ANIA_00771 ANIA_01174 ANIA_03247 ANIA_03329 ANIA_03952 ANIA_04749 ANIA_06436 ANIA_08344 ANIA_08813 ANIA_08892 ANIA_09344 ANIA_10949 atrA atrB atrF

Genes annotated directly: enables, IBA (4):
ANIA_01014 ANIA_05194 ANIA_06369 ANIA_08812

Further genes annotated to more specific terms (50):
ANIA_07729, ANIA_02827, ANIA_08150, ANIA_07676, ANIA_07603, ANIA_01240, ANIA_10982, ANIA_03556, pmcA, ANIA_05743, ANIA_11218, ANIA_04718, ANIA_03117, ANIA_08022, ANIA_05606, ANIA_08957, ANIA_07272, ANIA_08219, ANIA_00225, ANIA_05880, pmr1, ANIA_07879, ANIA_06127, ANIA_08864, ANIA_01628,
ANIA_06443, ANIA_03223, ANIA_01211, ANIA_09107, ANIA_10305, ANIA_03088, ANIA_06232, ANIA_03168, ANIA_07839, ANIA_05083, ANIA_00110, ANIA_03472, pmcB, ANIA_00015, ANIA_06779, ANIA_00318, ANIA_06642, ANIA_04859, ctpA, ANIA_08021, pmcC, ANIA_00252, ANIA_01195, ANIA_05088, tom70

GO term: ATPase-coupled transmembrane transporter activity
Primary active transporter of a solute across a membrane, via the reaction: ATP + H2O = ADP + phosphate, to directly drive the transport of a substance across a membrane. The transport protein may be transiently phosphorylated (P-type transporters), or not (ABC-type transporters and other families of transporters). Primary active transport occurs up the solute's concentration gradient and is driven by a primary energy source.
Identifier: GO:0042626
Synonyms: ATP-coupled transmembrane transporter activity; ATP-dependent transmembrane transporter activity; ATPase activity, coupled to transmembrane movement of substances
Parent terms: is a primary active transmembrane transporter activity; is a ATP-dependent activity
Child terms with annotated genes: protein-transporting ATPase activity (1); ATPase-coupled monoatomic cation transmembrane transporter activity (34); ATPase-coupled ion transmembrane transporter activity (18); P-type transmembrane transporter activity (17); ABC-type transporter activity (45)
